inorganic anion transmembrane transport (GO:0098661)
Saccharomyces cerevisiae, YeastEnrichr library GO Biological Process 2018

Set type: genes annotated to a Gene Ontology biological process

Genes (12):
SUL1, VSB1, MIR1, PIC2, ATR2, FEX2, SUL2, VHC1, YPR003C, PHO89, DIC1, FEX1
